# TG(20:2n6/20:1(11Z)/20:2n6)

Organism: Homo sapiens
Source: Harmonizome dataset HMDB Metabolites of Enzymes
Set type: metabolite
Association: protein-metabolite associations by manual literature curation
Measurement: association by literature curation

Genes (34):
DGAT1, CD36, SLC27A1, LIPG, LIPC, APOC3, MTTP, DGAT2, CEL, P4HB, LIPF, APOA1, PNLIPRP1, LPL, MGLL, CPT1B, PLB1, APOA4, LIPA, MOGAT3, PNPLA4, APOE, CETP, PNLIPRP2, CPT1A,
PNPLA3, LIPE, MOGAT1, CPT2, MOGAT2, PNLIP, CES1, APOA5, APOB

Link: http://www.hmdb.ca/metabolites/HMDB53407
